Organism: Homo sapiens
Source: Enrichr library Orphanet Augmented 2021
Set type: genes associated with a disease
Resource: http://www.orphadata.org/

Genes (103):
ABCE1 ABCF2 ANAPC1 ANAPC7 BMS1 BRIX1 CCT2 CCT3 CCT5 CCT8 CDC23 CSE1L CTPS1 DARS2 DCAF13 DDX21 DDX31 DHX9 DKC1 EBNA1BP2 EIF2S1 EPRS1 ERCC6L EXOSC2 FARSB
G3BP1 GART GEMIN5 GNL2 GTPBP4 HEATR1 HSP90AB1 IARS1 ILF2 INTS13 INTS7 LARS1 LRPPRC MAK16 MCM4 METTL2A MRPL3 MRPS27 MRTO4 NAA15 NAT10 NCBP1 NDC1 NOC3L NOL10
NOL11 NOLC1 NOP56 NPM1 NUFIP1 NUP107 NUP155 NUP205 NVL OGFOD1 PA2G4 PAICS PDCD11 PIGW POLR1A POLR1B POLR1C POLR3A POLR3B POP1 PPAT PRMT5 PRPF4 PUS7 PWP1
RAN RARS1 RFC5 RFWD3 RPF2 SAAL1 SF3A3 SF3B3 SUPT16H SUPV3L1 TARS1 TIPIN TSR1 TWNK UMPS URB2 UTP14A UTP15 UTP20 UTP4 WDHD1 WDR12 WDR3 WDR36 WDR43
WDR75 XPO5 YARS2

Set: Hypomyelination-hypogonadotropic hypogonadism-hypodontia syndrome ORPHA:88637
